Organism: Drosophila melanogaster
Source: Alliance of Genome Resources disease annotations
Evidence codes: IEA electronic annotation

Associated genes (1):
- Dpm2 (Dolichyl-phosphate mannosyltransferase subunit 2): implicated via orthology, IEA based on DPM2 (Hsa)

Disease: congenital disorder of glycosylation Iu
A congenital disorder of glycosylation I that is characterized by respiratory distress and severe hypotonia at birth, severe global developmental delay, early-onset intractable seizures, myopathic fascies with craniofacial dysmorphism (trigonocephaly/progressive microcephaly, low anterior hairline, arched eyebrows, hypotelorism, strabismus, small nose, prominent philtrum, thin upper lip, high-arched palate, micrognathia, malocclusion), severe, congenital flexion joint contractures and elevated serum creatine kinase levels and has material basis in homozygous or compound heterozygous mutation in the DPM2 gene on chromosome 9q34.
Identifier: DOID:0080571
Synonyms: CDG1U; CDG IU; CDGIU; congenital disorder of glycosylation 1u; congenital disorder of glycosylation type 1U; congenital disorder of glycosylation, type Iu
Parent terms: is a congenital disorder of glycosylation type I; is a autosomal recessive disease
